Gene list: picks
Species: Homo sapiens
Database: Harmonizome dataset GeneRIF Biological Term Annotations
Set type: biological term
Association: gene-biological term associations from literature-supported statements describing functions of genes
Measurement: association by literature curation

Genes (12):
MAPT, PIN1, PSEN1, CHRFAM7A, PRDX3, APOE, STAR, PRDX6, ADORA1, SFPQ, PRDX2, PRDX1
